Transcription factor: NFE2L1 (NFE2 like bZIP transcription factor 1)
Organism: Homo sapiens
Source: TFLink, small- and large-scale evidence (part 2 of 4)

Targets, continued:
TTC23, RPL11, ZNF189, LGALS8, IFT70A, UBE2G1, VPS26C, C7orf57, SDF2L1, FAM168B, RAVER2, PPM1M, COL6A2, MCM4, CREB1, GPC2, HSPA4L, ACVR2A, RGS20, DENND2B, TOP1, RIC3, FGFR3, CCDC15, MCM9,
DENND3, PIGT, PHYKPL, TGIF2, ZNF502, CDS2, TRIM63, IKZF3, TUBA1B, ARID4A, API5, DGKH, KDM7A, SAMD14, FHIP1B, ZFP14, FIG4, SNX19, MRPL4, HTATSF1, GPANK1, MED25, TMEM37, FRMPD2, NCOR2,
USP6NL, TBK1, ASPDH, RGS9, DXO, USE1, COX14, COA5, SCX, SIGIRR, DHX37, NCAPG, YRDC, CYB5D1, RIOK1, KCTD10, BANF1, SKI, TMEM151A, DOCK2, STX8, SULT2A1, SS18L1, TBC1D12, C2orf72,
SPTBN1, TINAGL1, U2AF2, TRPV2, CCT3, ERGIC1, MPHOSPH6, SLC25A13, PCDHGC3, PRR34, ZSCAN16, EPC1, B4GALT1, FBXO32, F8, SIRT3, PSMG2, TFG, SHANK2, CHUK, EXD2, SLC4A11, SLC37A1, TUBB6, PACC1,
SAMD4B, OVCA2, OGA, DTWD1, ZNF235, MIS18BP1, DHFR, AFG2B, HLF, PSMD10, SCLY, GBA2, SNX18, C19orf73, ZCWPW2, CHDH, GLDC, ICAM5, CHTF8, CLP1, ZNF808, SPIN2B, CERKL, ANKS1B, CROT,
OSMR, GORAB, CCDC83, GALR2, PTPRG, CSTF1, TCERG1, TM7SF3, SLC35F6, FAM3C, MED1, WASF2, EPHB3, PRSS23, RPL21, POFUT1, SLC2A4RG, USP8, TSPYL4, HSCB, CCDC86, BRD2, ISM2, NSUN2, NMT2,
YIPF1, SPNS2, SNX15, MAP4K3, PROSER2, SH3TC2, FECH, TTC24, PDE7A, SUPT20H, C2orf69, FBXO46, ABCA2, NT5DC1, GLRA3, NDUFA11, ZEB1, MACROH2A2, THAP12, CEP55, VAMP7, OSBPL10, FBXO41, TMA7, SEC13,
ADAMTS3, SMARCC1, SULF1, SYN2, ZNF630, HM13, SDHAF3, STAG2, PPP6R1, PRRC1, SELENOW, SIRAL1, MICU2, RBP1, BCL6B, SEC61B, CSNK1A1, ZNF253, ARHGEF4, EWSR1, MSMP, ZBTB14, CDC16, NANP, ACTR3C,
DR1, MNS1, BCL7A, ADO, KPNA4, CCDC69, SOST, PNPLA8, BAHCC1, SFXN5, NCBP2AS2, TRAM1L1, NTF4, ELK3, ALKBH4, ZNF133, UNC45A, BICDL1, GMFG, STK32A, ZNF841, PPP1CA, DSCAM, UNC79, WIPI1,
CDKN1B, DYNLT2, SRP54, H3C1, TESK2, BCL9L, ACTN3, TMEM68, SF3A2, COG3, ALG1, HAUS8, ZSCAN20, CKAP2, ADGB, ZNF568, TRAPPC2B, TFAP2E, RAX2, THAP2, FAM50B, STX17, GPR156, CPLANE2, CCDC28A,
CABP4, MRPL36, SERPINC1, CTBP1, RNF130, GGPS1, HESX1, KATNAL1, NDUFB7, NCLN, WWP1, ZWINT, FAM199X, ZMYM6, DCAF13, ZDHHC12, BBS4, UBR3, BMP8A, TCL1A, TMEM266, KLHL42, B4GAT1, VTA1, NEMF,
SLC35G2, KLHL22, PPM1J, PLEKHH1, WHAMM, FRY, UBL3, PRMT2, FAM133B, KIF11, NFATC2, PLXNA3, TRIM32, NPDC1, TKFC, SPRYD7, RANGRF, LRRC59, PLA2R1, CCDC85A, CTDSP2, ZER1, ATP2A3, CREG2, DDX18,
ARL4C, ZNF667, PPP3CB, ARHGEF12, FSCN1, UROD, GINM1, CCDC7, PPP2R5D, NSUN6, CPSF3, ATP6V1C2, NEUROD4, BHLHE41, HES3, SWT1, TANC1, UBTD1, DUSP21, ARMC1, BRME1, ASRGL1, PIAS4, ITGA6, PABIR2,
PLAGL1, ORC2, IL23A, DNAJC14, PPP2R3A, USP43, PRDM5, ATP6V0E2, PSAT1, RMDN1, RPS19BP1, GTF2A2, UBALD2, CD22, SKP2, PAAF1, GCSH, CEACAM7, TXNDC11, PIAS1, RBMXL1, KRTCAP2, RCE1, SAV1, UBE2O,
MRPL44, FBXO34, KCNA7, EIF1AX, EDIL3, CTTNBP2NL, IGF2BP1, SMIM10L2A, EME1, LMCD1, BTK, FSIP1, STK16, LMNB2, RABGEF1, ECHS1, HEPHL1, HINT2, KIAA0040, SGCA, FAM53C, H2AC14, FAHD1, SMPD3, TYMS,
STRAP, GHITM, BORCS7, HOOK1, RASA3, TMEM108, GNG5, ARHGEF10, ZFPL1, ANKRD62, ATP5ME, DNAJB5, NT5C2, LYRM2, FASTKD4, CLTCL1, RBM20, PPP2R2D, NUDT16, ZC3H7A, LRRC9, RALGAPB, MAST1, MTOR, BEND3,
CAPN2, RPL13, TRMT5, PADI4, VTI1B, APOL6, ARL15, TRIM58, TASP1, USP46, OPRD1, AKIRIN2, ZNF780A, SDAD1, PRAME, CMTM4, ATG4A, OR56A3, PBK, KCNJ6, ZNF41, EIF5A, KCNH1, PPP1R37, TOP6BL,
LRRC25, UPF3A, RPS19, MCU, GOLGA8A, RPS3A, ANXA6, QTRT1, FSTL5, UBL4A, CASP2, CHST14, ZFHX2, PRKN, PATL1, NDUFA3, RPL15, DTNB, STK17A, CHURC1, SNAPC2, ATG4C, PRIM1, SLC1A4, ZNF320,
DIPK1B, BLZF1, VPS37C, LPCAT3, ARHGDIA, HECTD4, C2orf42, OTOP3, HSF2BP, COG8, KRT14, YEATS2, TRAM2, PML, FOXL2NB, LANCL2, ENPP3, IGFBP4, MYO18A, CCDC88B, HACE1, CDH24, MTA2, AXL, CCNG1,
MYL11, ANKRD31, RAD52, PRDM4, BORCS8, CELSR3, CNN2, RABEPK, CCPG1, PRH1, MAP4K2, STOM, CYFIP1, PPP2R5B, ZNF396, WDR45, GULP1, CEP104, PALS2, FBXO36, IRAK2, FOXF1, KLHDC2, DPP3, HTRA2,
CCDC18, TMEM150A, LRCH3, PPP1R14B, ANKRD12, TFAM, RRM2B, EGR1, HSD3B7, TALDO1, SELENOT, ZNF350, CX3CL1, FOXJ2, TESMIN, ACO2, CRTC1, MMP25, ARAP3, PRDM15, YOD1, SNCB, HNRNPR, CASZ1, GALK2,
DCLRE1A, CHPT1, PCBP2, C1GALT1C1L, RHOT2, FRA10AC1, RTRAF, DNMT3B, GNPAT, AGPS, MEF2D, YAP1, CYLD, PMS2, TMEM204, C9orf43, SLC30A6, PLA2G4A, AKT1, SUMO2, RASA2, FBXO15, CHST15, MZT2A, GDAP2,
EIPR1, PNPT1, DDX28, RPL23A, USP34, POPDC1, TSPYL5, SMARCAL1, TRAPPC6A, ACSL1, ARMCX4, CINP, ZCCHC8, EFHD1, CENPM, SLC60A2, DYNLT1, SMC3, CD63, CHD7, SLC2A4, SERTAD4, CAMK1D, SMDT1, RAD9B,
RUVBL2, RUSC1, FBXL20, SMARCA2, C3orf38, ASB8, GTF2H5, AFMID, ARIH2, XRN2, POP1, GSTO2, PAGE5, KLHDC4, PRSS35, VPS37A, INPP5F, ATXN7L2, UQCC6, PHF21A, UGT8, LARP6, CHN1, SSB, SLC30A4,
TRAPPC5, CASC3, ZBTB42, LRRC27, PSMA5, COL1A2, MAP2K4, MRPL39, WIPF1, RAG1, SLC38A6, SIX4, TTC33, PPP2R1B, IFNAR1, SNRPC, HMGN1, CUL1, CAMK2G, TBC1D14, THADA, PPM1F, ARIH1, RBM34, EDN1,
NFE2L1, TNFRSF11A, CARD19, CXCL12, PTPRJ, CTSZ, SLIT3, SGCB, LIMA1, CHMP4C, MYO9B, POLRMT, GPATCH11, SH3PXD2B, SLC25A44, GARNL3, SNX8, RCOR1, RIOX2, PLXND1, KLHL6, GRIN3B, FGF18, HADH, GHRHR,
SHFL, LIAT1, FZD5, MSRA, ZNF324B, IL5, SPR, FANCG, WNT1, PCDHGB6, ZNF20, RIPK2, THNSL2, CYP4F11, CCDC66, SYS1-DBNDD2, RAD51AP1, RPL39, PSMC6, BRMS1L, SP9, SLC29A3, ISOC1, CCND3, PTPMT1,
PLXDC1, CASTOR2, TENT5A, SLAIN1, HDAC4, SPOP, RRAGB, RAB11FIP3, DPF3, KCNV1, HIBCH, MRPS14, MAP2K7, PRR11, ANKRA2, MLF1, SHC3, GDF5, GPR27, PI4K2A, JDP2, SMAP1, BRINP2, DYNLL1, AIF1L,
NSL1, SLC38A5, TTC3, NEK2, GNPDA1, TSLIG1, KRT18, CYB5R3, DQX1, MAN2B1, UCKL1, ZNF672, L3MBTL1, GPR37, FAS, TNFAIP1, HMX1, PTGER2, ZNF816, SSH2, EDEM1, KDM5B, OTUD7A, COL5A3, BPIFB2,
C8orf82, MTTP, ZNF264, CARS2, ZNF777, GPR137, MFSD1, APLN, SP4, TTC38, ZNF500, LRMDA, FAM131A, ZNF774, SSH3, STX18, TSEN54, ZFP37, CLDN6, NAF1, RTL10, MRPL15, FKBP3, SDF2, MCIDAS,
CCNT2, LAPTM5, GSK3A, MMRN2, TNIK, PTPN20, TRAPPC1, ACAA2, TTYH1, AKR7A2, FRAT1, RNF141, GALNT11, ERFL, RHBDL3, EFHD2, CDK17, TGFB2, EIF2AK3, CEP19, DYNLT5, CDH5, MAP2K6, NFKB1, HOXA5,
HSPA9, DLEU1, PPP5D1P, GPAT3, ARIH2OS, RNF34, MAPK8IP3, SPCS3, CDA, ACTR1B, NCOA4, ARID1A, DKK1, ANK3, ANKMY2, PKD1, DNAJC5, TDRD3, IDUA, TSPO2, RASL12, TBL2, CDIPT, EFL1, ACAD11,
JADE3, UBQLN4, SIDT2, ASF1A, NPTX2, PADI2, RADIL, FAM174A, GPR3, ESAM, IER5L, FEZ1, NELFE, CAPN7, LINC02693, HYAL3, ULK3, RPS5, MTMR7, PEDS1-UBE2V1, MMADHC, CALHM1, MCL1, HTR7, TRAPPC12,
KHDRBS1, ARID5A, LEMD2, MCF2L, NTRK1, CD164, SFTA2, TWF2, ANXA11, DPP7, TRIM39, EVC, NETO2, TMEM222, SEMA4F, PPP2R2C, GPN3, TMEM50B, AXIN1, ZFP36, RPS17, POLR2D, SYCP2L, SLC26A6, MGAT5,
MAN2A2, FASTKD2, ACD, CRLS1, CLEC19A, EXOC8, UBE2W, LMNA, ELMOD3, PCDHAC1, RAI1, FADS2, GTPBP4, DTNBP1, TUBG2, SPCS1, NMT1, ASH2L, METTL3, RBBP5, TRUB1, PPP3CC, ASCC2, NAXD, POLR1F,
RAB10, ENPP1, CYP2S1, COL18A1, PEX5L, ALYREF, PHACTR2, PPWD1, SOX9, HOXC13, EVA1C, USF1, EXOC1, GUCY1A2, ARID3B, TNFRSF1B, MTUS2, ZMYND8, ACAD10, BAG2, C8orf88, ATP8A2, PARD3B, EFNB1, SLFN12,
ZNF582, IPO8, ADAMTS15, IMP4, SCRN2, EEF2KMT, TIMM8A, RABGGTA, GNL1, HS3ST2, FGD6, HSPE1-MOB4, SYP, LYSMD2, S1PR1, NFE2, SLC6A17, ZNF844, XBP1, SOX6, DHRS11, GRHPR, SPTB, TAF3, PIGV,
DNAAF5, TLE2, APOBEC3B, SLC7A5, PRRC2B, NQO1, GMPPA, ZGLP1, CGGBP1, SFR1, NHLRC3, PIGK, BRIX1, UBC, CREBRF, ELP1, FAN1, SBNO2, CEP15, KDM3A, CD164L2, PCED1B, TXNDC5, TMEM106C, PLCD3,
ZNF569, SHROOM2, FAM182B, DESI2, ARHGAP30, SLC6A16, SLC45A4, TMEM237, PGBD3, MARF1, ARL13B, ZNF540, KSR2, RPL37, IMPDH2, ETF1, DPM3, FITM2, RAD54L, RCC1, MORC3, LRPAP1, NKX6-3, IQGAP3, ZXDC,
EXOC7, DUSP6, DYDC1, LTO1, HARS2, GNAT2, TTC9, RBM5, KANSL2, ERCC2, CENPI, TOMM40L, CD151, ARID4B, CLPTM1L, ARRB2, PIGO, EIF2B5, ZC4H2, GNG10, B3GAT3, ITIH4, TTC32, PLIN1, PDHX,
DSCAML1, FA2H, PDCD4, MAD2L1, KCTD11, NUTM1, DUS2, DDX59, RNF181, DLG2, CFAP20DC, ZNF678, NEMP1, XRRA1, ZNF605, IRF2, C1orf56, PPP1R14C, ASCC3, SLC33A2, PTPN9, SPICE1, CAPG, INTS12, ZBTB47,
AP1S1, RABEP2, NTSR1, ZNF780B, FAHD2A, SLC29A1, MTSS1, FGFR2, ERCC4, PTK6, PAICS, MRPL54, TSGA10, SND1, P2RX5, SEMA4A, ZNF514, UGP2, PCGF5, FOXL1, IRX6, MXD3, PCBD1, SGSM2, DUSP8,
HDAC5, TP53RK, TNFAIP3, TMED5, KSR1, PER1, EIF1B, EPB41L5, MAP3K8, GEMIN2, ZNF674, SHISA4, ALG12, MLXIP, DSCR4, AASDH, MX1, ELP4, CFAP43, CAPN10, CNTFR, TTC39C, SPRYD4, NAA60, KIZ,
PXK, ARPC5L, PDF, TAF1, PPP1R26, SLC39A14, VWA5B2, HSBP1, MCAM, STXBP3, MARK4, TSHZ3, EDA, PRKACA, PRPF8, CRB2, COQ10A, RNF114, NOP53, CDH15, RFX5, MLXIPL, GEMIN7, NME4, MAFG,
NEIL3, PALD1, KLHL2, ASIC1, PHF12, BTG1, ZNF490, ZMYM4, NKAIN2, LRRC41, ZNF852, ELOVL4, ZNHIT2, RNASE8, DCPS, DGKA, SLC35F5, SKA1, ZNF507, RALGPS2, AOC1, BEAN1, TBC1D17, BLTP1, PPP2R3B,
ZNF93, FOXO1, RBBP7, SERPINB9, TTC13, H2AC18, KNDC1, LONP1, MED21, PTPRS, PRR14L, TLN2, NHLRC4, EHD3, UQCRFS1, ZNF763, IL13RA1, MNMIP1, VPS35L, ZNF585A, TUBD1, FAM161B, NOTCH1, DCTN1, PREX1,
EIF2AK4, PTPRK, NUDT19, CLDN19, ANKFY1, SORCS3, NHERF2, TREX2, GNG12, MYOC, ST6GALNAC1, LRBA, ELOVL3, TBC1D8, SEC61A2, RNF152, ABTB1, SLU7, CMIP, CCT5, GNAZ, TMEM256-PLSCR3, CCDC90B, GAS1, LRRC34,
C1QTNF6, UCHL3, CYB5D2, BCAS4, TCF19, DEMA1, ZNF778, TMEM126A, GPR63, OXLD1, TYW1B, TUBA4A, PLCH1, ATP23, GATA6, LCP1, RCBTB2, ZNF771, SHBG, UVSSA, SFTPC, C11orf91, PLPBP, WWC3, PLAG1,
ARG2, NOSTRIN, RNF167, ZNF491, SDK1, AGRN, DIAPH2, TAP2, MAFA, PMPCB, GXYLT1, SEC11A, NEGR1, YPEL2, RAD54B, MECR, ARMC3, SLC10A1, TSPAN13, ZNF620, EIF2S1, PRR3, PRRG2, GFOD1, PHETA1,
ZNHIT3, POLR3D, PYROXD1, CLCC1, PUS7L, RBBP4, THNSL1, FRG1, ZNF837, CHLSN, GALNT13, SLC16A2, UGGT1, MRPL58, ZNF599, RAB19, URGCP, CAPN12, ZNF692, DDX20, SMPD4, OAZ1, ESPL1, PRKAR1A, BCL11B,
ATP6V0B, AGPAT1, SAMD3, POLR3F, EHHADH, WAC, ST8SIA6, RPUSD4, PGF, INTS7, GSTCD, SOHLH2, HMGCR, NAPEPLD, RIPK1, SATB2, CLEC16A, ZC3H13, NOL6, NCOA1, TMEM250, TEX22, TEX261, CACNA2D3, PRKD3,
CYBRD1, DCTD, RND1, ZEB2, SCUBE3, CAB39, ZNF460, NBEAL1, CCN5, SOX18, USP22, GCHFR, RNF5, C1GALT1C1, UQCC4, RAP1GAP, TTYH3, IFT81, PACSIN2, STRN3, CYBC1, PRMT6, RBM43, TPR, DHX57,
SYK, MUTYH, BNIP2, SACK1F, DISC1, TRNP1, ZC3H11A, KIF1B, MTIF3, EEF1AKMT4, MAML3, FGF11, SMG5, ZFR2, PAPOLB, RNF43, PCDHGB4, LZTS1, BECN1, ZSCAN25, ADRM1, NUP43, FANCM, WDR81, RASAL2,
RANBP9, UBE2A, NFIX, C5orf24, HSDL2, FBXL5, RRP1B, UXS1, AFAP1, STYXL1, ZNF518B, ZNF10, PMVK, RAB24, AKAP3, SMIM5, SNCG, CES3, SGMS1, APOH, CFAP44, RUFY1, ZNF398, RIOK2, NUP160,
PTPRZ1, PCMTD1, SAYSD1, MLH3, EFTUD2, RHOBTB1, STK11IP, TNS1, FBXO7, NECTIN2, LRRC75A, SULT6B1, STK36, TATDN1, UNC5C, DENND4C, PCYT1A, GATA2, TSEN34, MYO7A, BHLHE23, POLR1G, SLC22A5, PAPLN, NFX1,
SLC4A4, MINDY1, GTPBP3, MSRB1, H2BC4, RER1, ATIC, MRPL40, FADD, POLD1, PKIG, PSMB7, FLRT3, ANKLE1, DHX33, COQ10B, STRA6, TINF2, HTRA1, RESF1, DCAF6, MAU2, RAD21L1, ADNP, DHX29,
HCN2, EIF2AK1, ZW10, GMPPB, SNAPC1, HOXB9, ACP6, TRMT13, MAPK4, ACYP1, GMPR, FBXW4, PRKAR2A, NAPB, PGGHG, ST6GALNAC2, GTF2F1, ERMARD, ZSWIM6, ZNF383, WHR1, NAT9, CORO1B, PAIP2B, BBLN,
RPP25, TERF1, MDN1, SASS6, LAMP1, ARHGAP45, PSMA1, CDK5RAP3, SCO2, GDPGP1, TPST1, CYBA, RWDD2B, CYB5A, CIRSR, THAP4, DIABLO, SUV39H2, MRPL16, SDF4, TTLL7, ZNF268, NOP9, INO80B-WBP1, KDM2B,
COQ6, C20orf141, PNPLA3, UBQLN1, PTPRM, LYPLAL1, WDR41, TRIM21, SZT2, COX19, ZNF639, RIMS3, HSF1, SPHK1, RSPH4A, BORA, SPAG1, PRKAB2, DPY19L4, ADIG, KIF23, FKBP1B, ZNF280B, UPF3B, TGFBR2,
TMTC3, ZYG11A, CFAP68, DNAL4, PPP6R3, CA14, RWDD2A, CAGE1, PRXL2B, SAMD11, ZDHHC24, ZNF696, MAPK13, FAIM, FBXO44, CHRNA9, MSRB3, NUDT7, UPP1, EPHA1, CXCR5, SRPRA, GLS2, FGF5, AR,
HIRA, TERT, CEP85L, AAMDC, RO60, SEPSECS, RNF227, DCDC2, TES, METTL13, MTF2, SAMD12, SPMAP2L, RRAGC, KAT14, ICE2, TFRC, PGK1, H2AC21, HSPA5, ARL6IP1, KDM4A, ITPKC, ABHD3, ABCA7,
FRMD3, PRMT9, PDIK1L, NARS2, UTP3, INPP5E, PI4KB, MOGS, ARHGAP28, LIPT1, ABLIM3, NDRG3, RAB1A, VAV3, KLK8, CEP83, FAM53A, CAB39L, TSNAX, RPL10L, DNM1L, PDCD2L, TRIM56, C6orf120, MLLT11,
MAP3K14, KIAA0513, KIF14, RHPN1, CHST13, AVPR1B, PAGE2B, TCTN1, ALS2, KRTAP2-3, NUP93, MYBPC2, ANG, DRG1, SH3BP5L, INTS1, UBE2Q2, PPTC7, MTX3, CALY, RILP, ZNF33A, UBE2L5, ATP5F1D, TUBB,
GNPNAT1, CCT6B, ALG8, ADAM29, FAM222B, HDGF, ATP6AP1L, CDAN1, PRND, PPP1R35, BTN3A1, ISCU, TRAPPC14, HJV, NRXN2, ATRX, AHNAK2, USP18, ADAMTS1, MRPS11, LHX2, YY1AP1, TSPOAP1, BGLAP, H2AC4,
ZCCHC14, AKT3, ARL6IP5, TNFSF13, TRPC4AP, PRR5-ARHGAP8, CSNK2B, SLC29A2, ADAM19, SPTSSB, RREB1, NSD3, UTP11, C3orf80, FBXO42, MTARC1, KRT79, DRC8, EGR3, GAS2L1, CENPW, SMIM20, CCNI, KPNA5, DRC9,
CCNH, PPP2R1A, FNIP1, RRP12, SLC67A1, ZFYVE26, PACS2, ERICH6, ZNF141, KANSL1L, NEK4, B4GALT3, DRAM1, CIT, PDGFC, YTHDF2, FOSB, TRMT2B, ZNF610, NBPF1, ANKRD46, SYNE2, UBE2V2, FOXD3, SYNJ2BP,
RPS14, ESYT2, MXRA7, NKX3-2, SCRIB, PRXL2C, DPH1, LRRC3, RPRD2, HMGN3, STAU1, SEPTIN9, MYEOV, KIF3A, WDR91, BRD10, ZNF483, CNTD1, FBXW7, RNF138, DAPK3, L1CAM, RPL17-C18orf32, INTS14, INTS2,
KBTBD2, CCNB1, AP3B2, SERTAD3, ZFTA, DCTN4, XYLT2, IFT122, MKS1, AP1G1, ILKAP, BPI, EPHX4, RNF166, POT1, BRAT1, UBE2D1, POLE3, TBC1D13, MAP3K10, SNRK, PLK2, FAM174C, C1orf21, CXCR6,
OSER1, ZSCAN10, SCAND3, FHIP1A, IKBIP, NKAIN3, ENDOU, GNAS, TRIB3, ZNF17, MALT1, ARPC2, CLCN6, RAB3A, GAK, TMEM45B, WDR1, LUC7L, FZD7, CCDC59, ABHD14A-ACY1, C2CD3, BPTF, PRRT1, NIPBL,
FAM89A, ZNF586, ZNF516, TMPO, ST13, HNRNPF, ITGA7, PHF20, MOB3B, RIOX1, ABCD1, PPIL2, NAPRT, PLGRKT, STK35, BAG6, RUNDC3A, ZSWIM7, PSMD11, WDR19, ST6GAL1, LDLRAP1, FNDC3A, ARF1, HNRNPM,
SF3B5, TZMP1, PTRH1, ERCC6, TPRA1, PLEKHA2, SLC27A4, BRF2, INKA1, BTBD10, LBR, EFHB, SPAG4, MBD2, ERC1, FAM227B, BCKDK, MYNN, ENOX2, SPATA22, SMIM14, GNA11, CNTN1, ANKS3, FAM227A,
GABARAPL1, TEPSIN, LAMTOR2, FAM222A, RBBP9, ATL1, GDF1, GSR, EPC2, RPL9, IGFBP7, HNRNPC, MOB4, ARHGAP19, RPS23, MAZ, NRROS, ENTPD3, TMEM129, RBM12, HFE, PFN3, NKAPL, NUDT14, RNF38,
SNX27, ACLY, NAE1, MPHOSPH10, DERL2, TIMM21, SPAAR, ANKRD22, TDRD1, FAF1, AHCYL1, IL1R1, RIDA, AQR, KRCC1, ANTXRL, RNF169, MAGEE2, ATP5MG, SNRPA, GRIN2A, ATRAID, MET, ABCC12, PIM2,
ACVR1C, ARHGEF18, LZTS3, ASPH, DCAF8, DET1, PAX6, MACROD2, ZC3HAV1, SLC38A8, PTPRU, FDXR, ANO9, RTL8A, C2CD4A, YPEL3, ZNF556, ARB2A, YPEL5, RBM22, CDK5R2, UCP2, SLC9B1, WEE1, MICALL2,
PSME3, RELL2, FOXL2, GSTZ1, DOCK8, CDH2, LRFN2, EMC4, SELENOH, RTCA, EID3, ZNF668, PCDHA13, KLRG1, MYC, SNAPIN, SYNJ2BP-COX16, MKKS, COQ8B, FBXO5, LRRC61, RFK, TRIM65, TAF13, ZSCAN29,
AP1AR, RPL17, OLFML2A, SLC66A2, EFR3B, PLA2G15, PARS2, CAMK1, ANO1, UBE3B, BRIP1, NEK10, NFS1, CC2D2B, TMUB2, MTUS1, ZNF180, FASN, RBM15B, ZNF207, ATP2C2, KRIT1, XRCC3, ARHGAP21, RTL8C,
MYH9, MMP17, TRMT2A, TNFSF9, UBQLN2, RAP2B, MTFR1, ZNF445, EEF1G, C15orf61, XAB2, ADK, RPS18, FSTL3, MAGEC1, TRIM24, PABPC1L, GRPEL2, KRABD4, TMEM243, ZNF77, HAUS3, NR6A1, PLEKHG4B, ZNF28,
FKBP10, RCAN2, NSFL1C, TARS2, TEC, EEFSEC, IL10RA, ACTR8, DNM2, VEGFB, PRDX3, CD58, RALY, PDK4, MBTD1, ZSCAN31, FREM2, CADM1, TAOK3, LBHD1, KPNA6, ELFN2, NMB, CLUL1, EXOSC1,
GTF2E1, BLTP2, TSC2, CBLL1, NGRN, CCNF, ELK4, ZNF618, EXOC3L2, RANBP3, TCHP, USP16, DHX34, ZKSCAN3, ANKRD33, AGFG2, PGAP2, CASTOR3P, PRRG1, HENMT1, NDUFA2, TIMM10B, TMEM120B, SAP30BP, CCNT1,
ZNF57, TUT4, ZNF548, DRGX, TIA1, ITGB1, BFSP1, DIP2A, SEC14L4, SH2D5, MRPS9, CDIN1, NIN, LTV1, RAB6C, MFN1, PRPF40B, CEP350, HES4, GFOD2, KCNK9, NOA1, RENBP, VCPKMT, PNMA2,
ZNRF1, CAD, CALM1, TEX30, POLR2I, C16orf86, SPEN, PNMA3, TULP3, FRAT2, WDR38, TUSC2, BAIAP2L2, NFE2L3, ELP5, METTL4, CSKMT, TIMM9, CDC37, ATP5MF, KRT80, MRRF, FKBP15, PTBP3, NDUFAF3,
PPP2R3C, CDPF1, MYLIP, NCBP3, IFNGR2, PDXDC1, SLC25A17, C6orf132, NUP133, SRM, ADAM17, TMEM205, CFAP70, CTSD, LPXN, MTSS2, CHRAC1, ECM1, ATP12A, MRAP2, MED9, MTA3, TAF1C, DDX31, CTPS2,
TOLLIP, MGST3, MCRIP2, WDR31, ZFP2, NEURL1B, DDX39A, LOC102723971, HMCES, DAW1, DDX27, NXPH4, ADAT1, POLN, ECSIT, NDUFS6, DYNLRB1, TBC1D10C, GID8, MPZ, TMEM271, PANK4, GPN2, IRF1, LANCL3,
MAMDC4, B9D1, NCOA7, PHYHIP, POLDIP3, CDH16, IGF2BP3, MARCKSL1, PRELID3B, SLC31A1, P3H3, HRCT1, CITED2, CCNO, TMEM18, TNFAIP8, CDC42EP4, ACP2, ACRBP, PDXP, PPM1E, WDR83, PRDX6, AUH, SMARCA5,
FHIP2B, BICRA, PPIF, PCNX1, PLPPR1, RGS19, CA2, NDUFA8, ATG9A, ZNF322, GCNT3, KCNG3, IFI6, CNTN4, GABRQ, XPO6, SPATA18, KLLN, PRKACB, EDEM3, TRIM7, AP2S1, ZNF250, RP9, TXNRD1,
YBX2, MMACHC, CYP4B1, EIF1AD, RPS6KA6, DSC2, AKT1S1, TLN1, PRAF2, HDAC9, SEC24A, ATP13A1, ETHE1, SVIL, SNRNP40, ATP5F1A, TGFB1, HNRNPA0, FUS, ASB6, ITGAV, ZNF346, STK10, SLC22A14, KY,
PRSS12, TMEM177, DYNLT3, STK32B, FAM174B, IRF2BPL, RASD2, SLC46A1, PCNX2, DYNC2I1, CREB3, OSR2, HDAC11, LHX1, IGSF9, BCO1, SLC41A2, KMT5C, SNX22, PAF1, SRRD, HTT, TMEM105, SEPTIN1, XPR1,
FZD9, HDDC3, CACFD1, LBH, FUOM, PCDH8, CDC42, CTXN1, NOXO1, ATP8B1, PRR14, GOLIM4, BIRC7, ACCS, SLC6A19, ARPC1B, WSCD2, EXOC4, FAM220A, ZNF397, MCTP1, HK2, MAF, PPP1R3E, TMEM185A,
OPRL1, CDC25B, HIVEP1, IKZF5, TRAF3, SQLE, EDEM2, WDHD1, HS3ST3B1, GK, KDM5D, TMEM187, LSG1, GLE1, HIVEP3, RYBP, ZNF580, HECA, BCAP29, SEZ6L2, SC5D, TREX1, CCDC33, CDK2, IDH1,
SAMTOR, SYN1, C12orf60, PCMTD2, CPM, SRSF12, HSD17B12, CTBS, CLMP, AJM1, CCDC88C, SS18, SGF29, CNTN5, MIMS1, CNNM3, TYW2, NDUFAB1, PIK3R5, ZNF726, RIMOC1, C6orf62, KATNB1, DOCK4, PIGB,
ARHGAP31, GUK1, PTPN6, ZC2HC1A, BTBD6, TTC21B, PCF11, EPN3, ZNF862, TRAFD1, KIAA1671, LY9, SLIRP-OT1, FOXM1, ZNF684, POLE, CDK7, WASL, PWWP2A, ATXN7L3, MRPL45, CHMP4A, PHF20L1, FNBP1L, TAMM41,
SOCS6, REPIN1, PPAN, FBXL17, SH3BP4, NSRP1, MAP4, IREB2, APOBR, TNFRSF10D, TOMM5, MGAT2, TSLIG3A, ERP29, GRB10, RNF220, ERVMER34-1, BCAS3, WNK4, TM2D2, NPW, PAK4, MAP1LC3B, MYO1E, PRPF18,
PTDSS1, STEAP4, STARD13, ZNF783, TTC39B, ZNF695, NCKAP5L, CYP4V2, AZGP1, PPP3CA, ANKRD7, SRSF2, NECAB3, TSEN15, NPC1L1, NR1D2, PQBP1, CASP7, AJUBA, HELB, RINT1, OXA1L, RNF213, R3HCC1L, DOCK1,
SULT1A1, SLC8A3, TIMELESS, SSR3, NBEAL2, ZNF669, GDF9, TSSC4, GMEB1, TAFAZZIN, ZNF551, PCSK4, DDX10, SPG11, DGCR8, TAB1, AMDHD2, TNPO1, LAMTOR3, SPSB1, C19orf33, MED22, AARSD1, ARHGEF39, SPRING,
MRPS15, RBM10, MTDH, CBFA2T3, NDUFB4, PCSK1, ARSL, SLC25A14, ANKRD34B, MSH4, EFR3A, NR4A3, GRIP1, POLR3A, MVB12B, CA5A, SRSF5, TBCD, BCL2L2, TTPAL, LTBP2, IGSF9B, ZNF827, PRKAB1, GPRC5B,
TMEM11, ZNF79, SOWAHB, JAG1, CCDC185, RNF19B, TBC1D2, TMEM259, CCAR1, PIGY, RBKS, SSTR2, PPP1R15A, CBFA2T2, PHC2, RELN, PPP1R21, DHX58, LYPLA1, IGFBP1, LEMD3, ATAD2, PRDM1, MON1B, ASAP3,
HEYL, KCTD5, DNAAF8, SYNGR1, SEC62, DPF1, TRAK1, LENG1, PHF10, BNC2, PEX7, DCC, PLAT, GAS7, IRF8, CENPF, HSDL1, KLHL38, DUSP18, BARD1, TMCC1, CACHD1, SHISA7, TNS2, ZC3H12C,
UBE2M, RHBG, INVS, IMPA1, IFT38, PROCR, CRISPLD2, ALOXE3, FOXF2, DDIT3, ZNF799, PIGA, FAM219B, ADAMTS10, KDM4D, RP2, KRTAP10-6, PRRX2, SCAP, TXNDC16, HOXB5, CPNE5, GSK3B, NALF1, GLIPR1L2,
SMIM39, NUP37, USP5, RNASE4, INTS4, TRPC1, TMEM42, CEP20, ABCC4, ACTR5, DPY19L3, ANKRD24, SERPINB13, KCNH7, PM20D2, DMGDH, PHLPP1, PRKCI, ZNF304, CD99, GOSR2, VPS4B, SEMA3F, MALSU1, MYO10,
PDPK1, PIK3C2A, REM2, HMMR, TBCB, SBNO1, SUSD6, ZNF221, ATPSCKMT, COA1, NEURL2, TFPT, RNF8, EVPL, MVK, FADS3, HLA-C, ZNF229, IGSF8, DBNL, STARD3, GDI1, FAM120A, XXYLT1, STOX1,
MXRA5, TBC1D25, CFAP97D1, DNPH1, EMX1, PEAR1, CFAP298, PNPLA5, PCOLCE, PAPSS1, GUSB, DBF4B, EFCAB14, VPS9D1, SDHAF4, YEATS4, PINLYP, COA4, KCNK5, POGLUT3, NPM1, AGPAT4, GIGYF1, CKS1B, AP2M1,
CDC45, STRN, FDX2, CRPPA, RIMS2, HIRIP3, TBR1, PPP1R7, NR2F1, CSNK1G2, VRK1, UPP2, EPM2AIP1, PCNX3, RNGTT, NSA2, TFIP11, SPINT1, IRX5, KHSRP, ID3, PRRG3, AGMAT, PGAM1, APOC1,
TTBK2, CBLC, PDSS2, COG7, ZNF142, TIGD1, SHC2, CDADC1, STK40, CENPS, GPR15, PNPLA6, MYO5A, SRR, MYO9A, MOCS2, ELMOD1, DBF4, MRI1, FLT3LG, CUL7, APPL2, CLDND1, C2orf15, FAM221B,
GTF3C6, SLC25A22, USHBP1, ZFP69, NRARP, ZNF345, CSNK2A2, LRRCC1, TNRC18, OVOL2, LCN10, ATAD3A, ACHE, RCBTB1, PKIA, ZNF311, DUSP12, TSPAN31, EYA4, TRIM26, BARX2, TMEM116, ATG4D, ELF2, NKAIN1,
ATP6V1D, SEPTIN10, LDOC1, FGFRL1, CFAP410, ABI1, MTPN, CCNJ, TMEM59L, PLEC, XK, LIN9, KDM8, TCTN2, PLK5, ACAT1, PRKCSH, NCOA3, GTF2H4, MYD88, DLX3, RSAD2, ZAR1L, RGS9BP, FOXS1,
CGREF1, SFSWAP, MTA1, RC3H2, STEAP3, LRRC7, ZNF781, DNAH12, RNF144A, ANKS1A, ID2, OVOL1, MLX, CBY1, GFUS, ZFP28, AIFM2, SULT1A2, EXOSC7, GPR137B, WDR75, AMOTL1, LRRC37B, MRS2, SKIDA1,
UBE3C, DHCR24, HDAC10, CTDSPL, THYN1, SUPT7L, GLMN, MTNAP1, ABCC3, USP37, RNF2, CHST1, ACVR2B, BATF3, P2RY1, TBC1D22B, ADD1, MPV17L, GDE1, DBNDD2, AHNAK, KLHL36, PPCS, MAP1B, ZMIZ1,
ERCC6L, SLC25A20, ZNF280C, SHPK, RNF31, ZNF546, TMEM200A, PFDN4, ELOC, GPBP1, MAP9, CDC40, PCGF3, NUP85, ZNF30, ANKRD34A, TMEM238, PROSER1, INCENP, ZNF493, THAP11, VGLL3, PPFIA4, TM2D3, FSTL4,
NDN, EPOP, ROGDI, OTULIN, NKX3-1, NOD1, AGO3, ADM, PRPSAP1, IDI1, RAB3B, ITM2C, KLHL11, DNAJC13, SPATC1L, OSBPL11, MTERF3, DEPDC7, ZNF12, TMEM70, EPHA8, CEP57, CEBPG, THBD, EHD4,
RALBP1, TAF1D, MORN3, PIK3CB, EEF2, PDLIM4, CT62, TSC22D1, SLIT2, BOLA1, FNTB, CSRNP1, SBK1, RGL2, SYNJ2, MCCC2, IFTAP, TMIGD3, ZNF160, CCDC30, RPAP2, ANAPC15, MMS22L, EP400P1, MSH3,
NR1H2, ARMC10, EML2, SSH1, MTG2, LEPR, PCDH9, NFXL1, LRRC38, KHDRBS3, KLK10, UBXN2A, CUEDC2, ADCY6, DNAJC1, ACE, RABAC1, ARPC4-TTLL3, NR3C2, ARSA, ZNF292, EFEMP2, HNRNPL, POLD3, BLCAP,
NUP62, NKTR, G3BP1, TRIP6, RAB2B, WNK2, EIF2B2, AVPR2, DCUN1D5, GPRIN1, GEMIN8, KLHL29, CDC123, UCK1, ALAS1, ZNF732, CHD8, FLOT2, PARPBP, PPIP5K2, SLC43A1, PLP2, ANAPC11, ZBTB17, ITPRIP,
URB1, ATXN7L1, PCBD2, MED19, USB1, MFAP2, DBI, CCDC186, EIF2B3, PDRG1, ROPN1L, METAP1D, PTGR3, PIGF, TGFBI, DACT3, TUSC3, P2RY6, PIGC, KIFC1, SLC39A9, EZR, GNAI3, GPT2, TP53
